Organism: Bos taurus
Source: Gene Ontology annotations
Aspect: molecular function
Evidence codes: IEA electronic annotation

Genes annotated directly (2):
- MTARC1 (mitochondrial amidoxime reducing component 1): contributes to, IEA
- CBS (cystathionine beta-synthase): enables, IEA

GO term: nitrite reductase (NO-forming) activity
Catalysis of the reaction: nitric oxide + Fe(III)-[cytochrome c] + H2O = Fe(II)-[cytochrome c] + nitrite + 2 H+.
Identifier: GO:0050421
Synonyms: NO-forming nitrite reductase (cytochrome) activity; NO-forming nitrite reductase activity
Parent terms: is a oxidoreductase activity, acting on other nitrogenous compounds as donors, cytochrome as acceptor; is a nitrite reductase activity
